Organism: Canis lupus familiaris
Source: Gene Ontology annotations
Aspect: biological process
Evidence codes: IEA electronic annotation

Genes annotated directly (1):
- TERF1 (telomeric repeat binding factor 1): involved in, IEA

GO term: positive regulation of shelterin complex assembly
Any process that activates or increases the frequency, rate or extent of shelterin complex assembly.
Identifier: GO:1904792
Synonyms: positive regulation of Pot1 complex assembly; positive regulation of Pot1-Tpz1 complex assembly; positive regulation of shelterin complex formation; positive regulation of telosome assembly; up regulation of Pot1 complex assembly; up regulation of Pot1-Tpz1 complex assembly
Parent terms: is a positive regulation of protein-containing complex assembly; is a regulation of shelterin complex assembly
Regulates: positively regulates shelterin complex assembly
